# PMC6138639-41467 2018 6247 MOESM4 ESM.xlsx-S1 10 ZZZ3 ChIP-seq In shNT-Nearest TSS ZZZ3

Organism: Homo sapiens
Source: Enrichr library Rummagene transcription factors
Set type: gene sets mined from supplementary tables of open-access papers
Resource: https://rummagene.com/

Genes (399):
CABLES2, PHKA2, RUNX1, NAA20, MRPS31, NUP54, PUM1, RPS19, FAIM, AKIRIN2, DMAP1, SYNPO2, AGO3, NRN1, WDR31, PYURF, NKAP, ZNF341, MKRN1, SLITRK3, RTTN, GH2, ZNF827, TEFM, MTHFD2L,
VPS51, TTC23L, NSFL1C, E2F3, GH1, ADGRA2, VPS25, KLHL20, TOP3B, SLC33A1, VPS13B, DCAF10, ZNF462, FOXN3, COQ3, HASPIN, TMX4, BCL11A, EEFSEC, GBP2, ZNF410, CPPED1, KRR1, CACNG8, ARL6IP4,
GBP3, ZNF205, GBA1, MRPL16, PXK, CCT4, TECPR1, AP1G1, UBA2, ERI1, HOXB13, RPL31, GOLGA3, MRPL3, RBBP5, GTF3C3, TRMU, AGK, BCAT2, RFX3, BRWD3, PGAM5, SELENOH, BANP, YY1,
RBM28, ALG10B, DSTYK, SEC22B, THEM4, TEDC1, CHCHD2, SEMA3A, SEC11A, ZNF384, SNRPB, STX16, ZBTB45, COX16, SMG8, NDUFAF1, DDX55, AURKAIP1, PSMF1, SDHAF3, UQCC6, UTP3, CHCHD2P9, TLR6, RPS7,
CXXC4, KCTD5, CSTF2T, GRPEL2, CYP2A6, TMA16, RSPH3, AP3S2, MRPL44, TVP23C, NDUFC2-KCTD14, TARS1, ALKBH3, PDCD2, NUP153, MTR, MRPL58, COPS7B, GALNT13, SCAND1, ZNF579, TMEM128, ANXA2P2, NEU3, OTUD7B,
RRP15, TOR1AIP1, TMEM242, CYP2A7, FAM168A, CCDC97, LSG1, RESF1, FAM220A, CSTPP1, BBS1, ZC3HC1, ATXN7L2, PDE1C, PLPP6, EIF3D, ANKRD40, DNAJC25-GNG10, GOLM2, ZNF790, KLHDC9, POLR3B, ZNF710, CELF4, KMT2A,
RUVBL1, IPO4, INO80B, AAR2, EXD2, FBXO22, CSH2, DTD1, KLK10, RNF6, DPH7, B4GALT7, PLA2G7, TUBGCP3, MEIS2, CCNC, MRPL1, MYBL1, SMIM11, MEIG1, LAS1L, DLGAP4, LRRC32, ZP3, FOXI1,
CSNK1D, POLR1B, BAZ2A, HDAC8, NPAS3, HNRNPA1L2, MTRF1, ANTKMT, SOX5, EIF3F, ADGRL2, RAD54L2, MRPS22, MCOLN1, ZSCAN22, PPP2R2A, ATL2, MEIS3P2, OGFOD2, BRF2, DIAPH1, STOML2, MRPL39, GBP1, CCDC57,
DHX33, TSLIG3B, PCYT1A, TSSC4, TBC1D19, MDGA1, EMC4, DRG2, SF3A3, CTDSP2, SLC25A53, PHF21A, CYREN, HUS1, MAN2C1, ATR, ISY1, BBS10, EIF4G3, MKRN2, IPPK, GTF3C5, EVX2, SNX16, ZNF770,
PPID, DPAGT1, KNSTRN, TMEM101, DNAJC25, CHN2, RPL29, INTS5, TRDMT1, NCOA2, AQR, RPL27, CAPNS1, RPL6, CSH1, SHOX2, STX6, MECOM, MTG1, EIF2B5, CCDC125, HNRNPA1L3, NDUFC2, TACO1, EEF1A1,
PROX1, NR1H2, LMOD1, CDC16, TARS2, MKRN3, WDR74, MTIF2, ACOT9, SLC44A1, FBXL14, CFAP298, CACNG2, LTN1, KIF27, CYP2A13, PSMD11, COMMD2, PDGFB, VPS45, EIF2D, RFX7, LMAN2, HOXC8, BCL6,
CCAR2, UBIAD1, FBXW8, NOL12, TUT1, ADPRHL1, KCNJ5, FAM241A, ARAP1, LRRC58, APBB2, FAM220BP, ZMYM3, NGB, IFTAP, PRSS27, ABRAXAS1, ISY1-RAB43, REXO4, HNRNPA1, ZNF846, FEM1B, TNRC18, ANAPC5, AMOTL1,
DPY19L4, ANXA2, NSD2, ZFP62, LETM1, OPA1, MEIS3, FZD1, TXN2, MCAT, DUS1L, ALG10, NDUFS7, MTOR, ADGRL1, WDR36, PLEKHM3, SAR1B, BCL9, QRFPR, UQCC1, MTMR9, RPL5, MTERF4, NOP2,
CSHL1, NAV3, FOXS1, STMP1, MEIS3P1, ST6GALNAC6, DPP9, KIF22, BMS1, TMEM41A, MKRN4P, GET4, MNAT1, SLC35H1, GMEB2, DNAJB12, CCNL1, TVP23C-CDRT4, TVP23B, SIRAL2, NUDCD3, MLEC, ELOA, SLC39A3, BLOC1S6,
STARD3, MBTPS2, RAI1, MED18, CLK3, FGF7, SNRNP200, NXN, DCP1A, YJU2, PRDM6, ACSF3, SNRNP27, ZER1, TSEN15, CPLX2, CDK5RAP1, GIPR, PGK1, SLC35A3, CPSF1, USPL1, MPDU1, ACBD6, TTC4,
AP5Z1, DDX1, EDC4, MAN1A2, SLC39A13, EIF4G1, ATG5, FRA10AC1, SLC12A5, MRPL48, CNPY3, WDR24, ZMPSTE24, PEMT, STMN3, ATPAF1, SEC13, MED23, ZNF768, TBC1D13, ECHDC1, EEF1A1P5, NREP, RAB18

Study: PMC6138639
